Organism: Arabidopsis thaliana
Source: Gene Ontology annotations
Aspect: biological process
Further genes annotated only to more specific terms: 302
Evidence codes: IBA biological aspect of ancestor; IDA direct assay; IEA electronic annotation; IEP expression pattern; IGI genetic interaction; IMP mutant phenotype; IPI physical interaction; ISS sequence or structural similarity; TAS traceable author statement

Genes annotated directly (54):
- AGD5 (ARF-GAP domain 5): involved in, IEP PMID:19429787
- ALA3 (aminophospholipid ATPase 3): acts upstream of or within, IMP PMID:32817253
- ARFD1B (ADP-ribosylation factor D1B): involved in, IMP PMID:35876822; IBA
- AT1G18740 (ROH1, putative (DUF793)): acts upstream of or within, IMP (happens during regulation of auxin polar transport) PMID:35249253
- AT1G68110 (ENTH/ANTH/VHS superfamily protein): acts upstream of or within, IEP PMID:29570675
- AT3G08530 (Clathrin, heavy chain): acts upstream of or within, IDA PMID:28830938; IMP PMID:28830938 | involved in, IEA
- AT3G11130 (Clathrin, heavy chain): acts upstream of or within, IDA PMID:28830938; IMP PMID:28830938 | involved in, IEA
- AT3G15380 (Plasma-membrane choline transporter family protein): involved in, IMP PMID:29284002
- AT3G15480 (fiber (DUF1218)): acts upstream of or within, IMP PMID:34290139
- AT3G17900 (heat-inducible transcription repressor): acts upstream of or within, IPI with AT3G05000 PMID:32371545
- AT3G28430 (CLEC16A-like protein): acts upstream of or within, IMP PMID:25116949
- AT4G02030: involved in, IMP PMID:24757006
- AT5G41950 (Tetratricopeptide repeat (TPR)-like superfamily protein): acts upstream of or within, IDA PMID:26941089; IMP PMID:26941089
- ATMIN7 (HOPM interactor 7): acts upstream of or within, IMP PMID:19230664 | involved in, IMP PMID:23737757; IBA
- DL1E (DYNAMIN-like 1E): acts upstream of or within, ISS PMID:11351070
- EDA10 (SEC7-like guanine nucleotide exchange family protein): acts upstream of or within, IMP PMID:24714496 | involved in, IBA
- ESP: acts upstream of or within, IMP PMID:23898031
- EXT-like (hydroxyproline-rich glycoprotein family protein): acts upstream of or within, IPI with SKD1 PMID:17468262
- GAMMA-ADAPTIN 1 (gamma-adaptin 1): acts upstream of or within, ISS PMID:10229581 | involved in, IEA
- GN (sec7 domain-containing protein): involved in, IMP PMID:12553910; IBA; IEA
- KMS1 (SNARE associated Golgi protein family): involved in, IMP PMID:21294794
- KMS2 (vacuole membrane-like protein): involved in, IMP PMID:21294794
- MPI7 (CAMV movement protein interacting protein 7): acts upstream of or within, IDA PMID:18583532 | involved in, IBA; IEA
- NSF (AAA-type ATPase family protein): acts upstream of or within, IGI with PIN1 PMID:33289329; IMP PMID:33289329
- PRA1.A1 (prenylated RAB acceptor 1.A1): acts upstream of or within, IDA PMID:18583532 | involved in, IEA
- PRA1.A2 (prenylated RAB acceptor 1.A2): acts upstream of or within, IDA PMID:18583532 | involved in, IEA
- PRA1.A3 (prenylated RAB acceptor 1.A3): acts upstream of or within, IDA PMID:18583532 | involved in, IEA
- PRA1.B1 (prenylated RAB acceptor 1.B1): acts upstream of or within, IDA PMID:18583532 | involved in, IBA; IEA
- PRA1.B2 (prenylated RAB acceptor 1.B2): acts upstream of or within, IDA PMID:18583532 | involved in, IBA; IEA
- PRA1.B3 (prenylated RAB acceptor 1.B3): acts upstream of or within, IDA PMID:18583532 | involved in, IBA; IEA
- PRA1.B4 (prenylated RAB acceptor 1.B4): acts upstream of or within, IDA PMID:18583532 | involved in, IBA; IEA
- PRA1.B5 (prenylated RAB acceptor 1.B5): acts upstream of or within, IDA PMID:18583532 | involved in, IBA; IEA
- PRA1.B6 (prenylated RAB acceptor 1.B6): acts upstream of or within, IDA PMID:18583532 | involved in, IBA; IEA
- PRA1.C (prenylated RAB acceptor 1.C): acts upstream of or within, IDA PMID:18583532 | involved in, IBA; IEA
- PRA1.E (prenylated RAB acceptor 1.E): acts upstream of or within, IDA PMID:18583532 | involved in, IBA; IEA
- PRA1.F1 (prenylated RAB acceptor 1.F1): acts upstream of or within, IDA PMID:18583532 | involved in, IBA; IEA
- PRA1.F4 (prenylated RAB acceptor 1.F4): acts upstream of or within, IDA PMID:18583532 | involved in, IBA; IEA
- PRA1.G1 (prenylated RAB acceptor 1.G1): acts upstream of or within, IDA PMID:18583532 | involved in, IBA; IEA
- PRA1.G2 (prenylated RAB acceptor 1.G2): acts upstream of or within, IDA PMID:18583532 | involved in, IBA; IEA
- PRA1.H (prenylated RAB acceptor 1.H): acts upstream of or within, IDA PMID:18583532 | involved in, IBA; IEA
- PRA7 (PRA1 (Prenylated rab acceptor) family protein): acts upstream of or within, IDA PMID:18583532 | involved in, IBA; IEA
- PRA8 (PRA1 (Prenylated rab acceptor) family protein): acts upstream of or within, IDA PMID:18583532 | involved in, IBA; IEA
- SAY1 (Ubiquitin-like superfamily protein): acts upstream of or within, TAS PMID:10758485
- SKD1 (AAA-type ATPase family protein): acts upstream of or within, IMP PMID:17468262
- SNAP29 (synaptosomal-associated protein SNAP25-like 29): acts upstream of or within, TAS PMID:11115874 | involved in, IEA
- SNAP30 (soluble N-ethylmaleimide-sensitive factor adaptor protein 30): acts upstream of or within, TAS PMID:11115874 | involved in, IEA
- SNAP33 (soluble N-ethylmaleimide-sensitive factor adaptor protein 33): acts upstream of or within, TAS PMID:11115874 | involved in, IEA
- SNX2b (sorting nexin 2B): acts upstream of or within, IMP PMID:19825596
- SPK1 (guanyl-nucleotide exchange factors;GTPase binding;GTP binding protein): acts upstream of or within, IMP PMID:21109438
- SYP121 (syntaxin of plants 121): acts upstream of or within, IMP PMID:25082856 | involved in, IEA
- SYP51 (syntaxin of plants 51): acts upstream of or within, TAS PMID:11115874 | involved in, IEA
- SYP52 (syntaxin of plants 52): acts upstream of or within, TAS PMID:11115874 | involved in, IEA
- VCL1 (vacuoleless1 (VCL1)): acts upstream of or within, IMP PMID:34125904
- VPS45 (vacuolar protein sorting 45): involved in, IMP PMID:19251905; IMP PMID:23737757; IEA; IBA

Genes annotated directly: involved in, IEA; IBA (11):
- SEC1A (secretory 1A)
- KEU (Sec1/munc18-like (SM) proteins superfamily)
- AT1G16020 (vacuolar fusion protein (DUF1712))
- AT3G50860 (Clathrin adaptor complex small chain family protein)
- AT1G80910 (vacuolar fusion CCZ1-like protein (DUF1712))
- AP19 (associated protein 19)
- AT2G42700 (vesicle docking protein)
- AT4G35410 (Clathrin adaptor complex small chain family protein)
- ATVPS33 (Sec1/munc18-like (SM) proteins superfamily)
- AT1G47830 (SNARE-like superfamily protein)
- SEC1B (Sec1/munc18-like (SM) proteins superfamily)

Genes annotated directly: involved in, IBA (36):
- AT5G05710 (Pleckstrin homology (PH) domain superfamily protein)
- AT1G09330 (golgi apparatus membrane protein-like protein ECHIDNA protein)
- ARFB1A (ADP-ribosylation factor B1A)
- GNL2 (GNOM-like 2)
- ELC-Like (ELCH-like protein)
- RABA1g (RAB GTPase homolog A1G)
- ARFC1 (ADP-ribosylation factor C1)
- GDI1 (guanosine nucleotide diphosphate dissociation inhibitor 1)
- GDI2 (RAB GDP dissociation inhibitor 2)
- RABB1a (RAB GTPase homolog B1A)
- RA-5 (RAS 5)
- ArRABA1h (RAB GTPase homolog A1H)
- ARF1A1C (Ras-related small GTP-binding family protein)
- RABA1i (RAB GTPase homolog A1I)
- ARF1
- ELC (Ubiquitin-conjugating enzyme/RWD-like protein)
- AT2G38830 (Ubiquitin-conjugating enzyme/RWD-like protein)
- RABA1f (RAB GTPase homolog A1F)
- AT2G19790 (SNARE-like superfamily protein)
- RAB1C (RAB GTPase homolog 1C)
- ARA-2 (Ras-related small GTP-binding family protein)
- AT4G35380 (SEC7-like guanine nucleotide exchange family protein)
- GDI (GDP dissociation inhibitor family protein / Rab GTPase activator family protein)
- GB2 (GTP-binding 2)
- ARF3 (ADP-ribosylation factor 3)
- RABB1C (RAB GTPase homolog B1C)
- AT3G60860 (SEC7-like guanine nucleotide exchange family protein)
- ARFA1D (Ras-related small GTP-binding family protein)
- PH1 (pleckstrin homologue 1)
- RAB1A (RAB GTPase homolog 1A)
- RABA1e (RAB GTPase homolog A1E)
- REP (Rab escort protein)
- AT5G51510 (jagunal-like protein)
- ABCI18 (non-intrinsic ABC protein 4)
- AT4G38200 (SEC7-like guanine nucleotide exchange family protein)
- ARFD1A (ADP-ribosylation factor D1A)

Genes annotated directly: involved in, IEA (107):
- AT5G22780 (Adaptor protein complex AP-2, alpha subunit)
- AT5G56020
- GC6 (golgin Putative 6)
- AT4G24550 (Clathrin adaptor complexes medium subunit family protein)
- AT4G31480 (Coatomer, beta subunit)
- AT4G26550
- MEMB11 (membrin 11)
- VPS9A (Vacuolar sorting protein 9 (VPS9) domain-containing protein)
- AT4G31740 (Sec1/munc18-like (SM) proteins superfamily)
- ATYKT62 (Synaptobrevin family protein)
- AT4G23460 (Adaptin family protein)
- VAMP724 (vesicle-associated membrane protein 724)
- VAMP712 (vesicle-associated membrane protein 712)
- SYP123 (syntaxin of plants 123)
- VAMP726 (vesicle-associated membrane protein 726)
- AT2G28390 (SAND family protein)
- AT2G39805 (Integral membrane Yip1 family protein)
- VPS41 (vacuolar protein sorting 41)
- AT1G22860 (Vacuolar sorting protein 39)
- AT1G31730 (Adaptin family protein)
- SYP124 (syntaxin of plants 124)
- VAM3 (Syntaxin/t-SNARE family protein)
- AT4G34450 (coatomer gamma-2 subunit, putative / gamma-2 coat protein, putative / gamma-2 COP)
- AT5G11490 (adaptin family protein)
- SYP42 (syntaxin of plants 42)
- AT1G10730 (Clathrin adaptor complexes medium subunit family protein)
- AT5G01430
- VAMP721 (vesicle-associated membrane protein 721)
- AT1G12340 (Cornichon family protein)
- SYP125 (syntaxin of plants 125)
- AT3G05280 (Integral membrane Yip1 family protein)
- YKT61 (SNARE-like superfamily protein)
- VAMP714 (vesicle-associated membrane protein 714)
- AT1G79990 (coatomer subunit beta-2)
- AT2G20760 (Clathrin light chain protein)
- AT4G11380 (Adaptin family protein)
- HAP13 (Clathrin adaptor complexes medium subunit family protein)
- DL3 (dynamin-like 3)
- AT1G62880 (Cornichon family protein)
- SYP112 (syntaxin of plants 112)
- SYP81 (syntaxin of plants 81)
- AT4G30240 (Syntaxin/t-SNARE family protein)
- AT1G12390 (Cornichon family protein)
- AT3G51890 (Clathrin light chain protein)
- AT3G12180 (Cornichon family protein)
- ADL6 (dynamin-like protein 6)
- ZIP4
- AGD7 (ARF-GAP domain 7)
- VTI13
- PAT2 (protein affected trafficking 2)
- SETH5 (transducin family protein / WD-40 repeat family protein)
- AT5G02280 (SNARE-like superfamily protein)
- SYP21 (syntaxin of plants 21)
- AT5G46630 (Clathrin adaptor complexes medium subunit family protein)
- AT5G27490 (Integral membrane Yip1 family protein)
- AT2G16200 (structural molecule)
- AT4G12090 (Cornichon family protein)
- AT1G60070 (Adaptor protein complex AP-1, gamma subunit)
- alpha-ADR (alpha-adaptin)
- SAR1
- SYP122 (syntaxin of plants 122)
- VAMP713 (vesicle-associated membrane protein 713)
- AGD6 (ARF-GAP domain 6)
- AT1G05785
- VAMP727 (vesicle-associated membrane protein 727)
- EMB2754 (Vacuolar sorting protein 39)
- delta-ADR (delta-adaptin)
- CLC2 (Clathrin light chain protein)
- SGR4
- AT1G27700 (Syntaxin/t-SNARE family protein)
- SYP41 (syntaxin of plants 41)
- AT1G51160 (SNARE-like superfamily protein)
- AT1G12470 (zinc ion binding protein)
- AT3G15980 (Coatomer, beta' subunit)
- NBR1 (ubiquitin-associated (UBA)/TS-N domain-containing protein / octicosapeptide/Phox/Bemp1 (PB1) domain-containing protein)
- AT1G52360 (Coatomer, beta' subunit)
- SYP43 (syntaxin of plants 43)
- AT4G31490 (Coatomer, beta subunit)
- VTI1B
- VAMP711 (vesicle-associated membrane protein 711)
- AT3G03180
- SYP32 (syntaxin of plants 32)
- AT5G24170
- MEMB12 (membrin 12)
- ATSYP24 (syntaxin)
- SYP132 (syntaxin of plants 132)
- AT2G20790 (clathrin adaptor complexes medium subunit family protein)
- SYP131 (syntaxin of plants 131)
- SNF7.2 (SNF7 family protein)
- SYP61 (syntaxin of plants 61)
- AT1G62020 (Coatomer, alpha subunit)
- AT5G39630
- ARFA1B (ADP-ribosylation factor A1B)
- SYP31 (syntaxin of plants 31)
- AT1G23935 (apoptosis inhibitory protein)
- ATSLY1 (Sec1/munc18-like (SM) proteins superfamily)
- VAMP725 (vesicle-associated membrane protein 725)
- SYP111 (syntaxin of plants 111)
- VAMP723 (vesicle-associated membrane protein 723)
- SYP23 (syntaxin of plants 23)
- ARFA1F (ADP-ribosylation factor A1F)
- AT2G18860 (Syntaxin/t-SNARE family protein)
- VPS9B (vacuolar protein sorting-associated 9A-like protein)
- AT2G21390 (Coatomer, alpha subunit)
- AT3G49420
- VPS11 (vacuolar protein sorting 11)
- AT5G23550

Genes annotated directly: involved in, IBA; IEA (5):
AT4G00005, ARFB1B, ARFB1C, GNL1, ARFA1E

GO term: vesicle-mediated transport
A cellular transport process in which transported substances are moved in membrane-bounded vesicles; transported substances are enclosed in the vesicle lumen or located in the vesicle membrane. The process begins with a step that directs a substance to the forming vesicle, and includes vesicle budding and coating. Vesicles are then targeted to, and fuse with, an acceptor membrane.
Identifier: GO:0016192
Synonyms: vesicle transport; vesicular transport
Parent terms: is a transport; is a cellular process
Child terms with annotated genes: exocytosis (56); receptor-mediated endocytosis (43); vesicle budding from membrane (46); vesicle fusion (47); endosome to lysosome transport (1); endosomal transport (82); vesicle cargo loading (16); SNARE complex disassembly (3); late endosome to vacuole transport (47); Golgi vesicle transport (200); multivesicular body sorting pathway (35); vesicle uncoating (7); vesicle-mediated transport to the plasma membrane (36); plastid to vacuole vesicle-mediated transport (1)
